# PMC7728170 F2

Organism: Homo sapiens
Source: Enrichr library PFOCR Pathways 2023
Set type: genes read from a pathway figure of a published paper
Resource: https://pfocr.wikipathways.org/

Genes (10):
- CCL12
- CCL2 (C-C motif chemokine ligand 2)
- CCL20 (C-C motif chemokine ligand 20)
- CXCL8 (C-X-C motif chemokine ligand 8)
- MMP1 (matrix metallopeptidase 1)
- MMP1A
- MMP9 (matrix metallopeptidase 9)
- PTGS2 (prostaglandin-endoperoxide synthase 2)
- S100A8 (S100 calcium binding protein A8)
- S100A9 (S100 calcium binding protein A9)

Study: PMC7728170
